panuveitis
Mus musculus, Alliance of Genome Resources disease annotations

An uveitis that is characterized by inflammation of all layers of the uvea (middle layer) of the eye, which includes the iris, ciliary body, and choroid.

Identifier: DOID:12030
Synonyms: diffuse uveitis
Parent terms: is a uveitis
Child terms with annotated genes: sympathetic ophthalmia (2); posterior uveitis (26); anterior uveitis (99)
Evidence codes: IEA electronic annotation

Associated genes (4):
- Il10 (interleukin 10): implicated via orthology, IEA based on IL10 (Hsa)
- Ifng (interferon gamma): marker via orthology, IEA based on Ifng (Rno)
- Cfhr4 (complement factor H-related 4): implicated via orthology, IEA based on CFH (Hsa)
- Cfh (complement component factor h): implicated via orthology, IEA based on CFH (Hsa)

Further genes annotated to more specific terms (98):
- Abcb1b (ATP-binding cassette, sub-family B member 1B)
- H2-M10.1 (histocompatibility 2, M region locus 10.1)
- Cd59b (CD59b antigen)
- F5 (coagulation factor V)
- H2-Q8 (histocompatibility 2, Q region locus 8)
- H2-Eb1 (histocompatibility 2, class II antigen E beta)
- Abcb1a (ATP-binding cassette, sub-family B member 1A)
- Nat3 (N-acetyltransferase 3)
- Il18 (interleukin 18)
- Il23r (interleukin 23 receptor)
- Cyp1a1 (cytochrome P450, family 1, subfamily a, polypeptide 1)
- Irf8 (interferon regulatory factor 8)
- Tgfb1 (transforming growth factor, beta 1)
- Il2 (interleukin 2)
- Ikbkg (inhibitor of kappaB kinase gamma)
- H2-Eb2 (histocompatibility 2, class II antigen E beta2)
- H2-DMb1 (histocompatibility 2, class II, locus Mb1)
- Mmp2 (matrix metallopeptidase 2)
- Tlr2 (toll-like receptor 2)
- Cfb (complement factor B)
- Ccr2 (C-C motif chemokine receptor 2)
- Stat4 (signal transducer and activator of transcription 4)
- H2-T23 (histocompatibility 2, T region locus 23)
- H2-Q1 (histocompatibility 2, Q region locus 1)
- Serpine1 (serine (or cysteine) peptidase inhibitor, clade E, member 1)
- H2-Q4 (histocompatibility 2, Q region locus 4)
- Il4 (interleukin 4)
- Proz (protein Z, vitamin K-dependent plasma glycoprotein)
- Vegfa (vascular endothelial growth factor A)
- Adipoq (adiponectin, C1Q and collagen domain containing)
- Il17a (interleukin 17A)
- Ctla4 (cytotoxic T-lymphocyte-associated protein 4)
- Il1rn (interleukin 1 receptor antagonist)
- Crp (C-reactive protein, pentraxin-related)
- Ccl12 (C-C motif chemokine ligand 12)
- C3 (complement component 3)
- Serpinf1 (serine (or cysteine) peptidase inhibitor, clade F, member 1)
- Il1a (interleukin 1 alpha)
- Itgam (integrin alpha M)
- Sod1 (superoxide dismutase 1, soluble)
- H2-DMb2 (histocompatibility 2, class II, locus Mb2)
- Vim (vimentin)
- Mbl2 (mannose-binding lectin (protein C) 2)
- Cd59a (CD59a antigen)
- H2-D1 (histocompatibility 2, D region locus 1)
- C2 (complement C2)
- Nat2 (N-acetyltransferase 2 (arylamine N-acetyltransferase))
- Ccl2 (C-C motif chemokine ligand 2)
- Tlr4 (toll-like receptor 4)
- Ace (angiotensin I converting enzyme)
- Fas (Fas cell surface death receptor)
- Il6 (interleukin 6)
- Ptpn22 (protein tyrosine phosphatase, non-receptor type 22 (lymphoid))
- Nod2 (nucleotide-binding oligomerization domain containing 2)
- Vwf (Von Willebrand factor)
- Ccl5 (C-C motif chemokine ligand 5)
- H2-DMa (histocompatibility 2, class II, locus DMa)
- Tlr3 (toll-like receptor 3)
- Nos2 (nitric oxide synthase 2, inducible)
- Tnfrsf1a (tumor necrosis factor receptor superfamily, member 1a)
- Col2a1 (collagen, type II, alpha 1)
- Itga2 (integrin alpha 2)
- Il21r (interleukin 21 receptor)
- H2-Q6 (histocompatibility 2, Q region locus 6)
- Pon1 (paraoxonase 1)
- H2-Q10 (histocompatibility 2, Q region locus 10)
- Ccl3 (C-C motif chemokine ligand 3)
- Slc11a1 (solute carrier family 11 (proton-coupled divalent metal ion transporters), member 1)
- Fcgr4 (Fc receptor, IgG, low affinity IV)
- H2-Ab1 (histocompatibility 2, class II antigen A, beta 1)
- Dhcr7 (7-dehydrocholesterol reductase)
- Hmox1 (heme oxygenase 1)
- Fut2 (fucosyltransferase 2)
- H2-L (histocompatibility 2, D region locus L)
- H2-Q7 (histocompatibility 2, Q region locus 7)
- Cd40lg (CD40 ligand)
- Cpb2 (carboxypeptidase B2)
- Fut2b (fucosyltransferase 2B)
- Ccr5 (C-C motif chemokine receptor 5)
- Vdr (vitamin D (1,25-dihydroxyvitamin D3) receptor)
- Cat (catalase)
- Mir155 (microRNA 155)
- Thbd (thrombomodulin)
- H2-Q2 (histocompatibility 2, Q region locus 2)
- Tnf (tumor necrosis factor)
- Akr1b1 (aldo-keto reductase family 1 member B)
- Mmp9 (matrix metallopeptidase 9)
- H2-M3 (histocompatibility 2, M region locus 3)
- Nat1 (N-acetyl transferase 1)
- Edn1 (endothelin 1)
- H2-M10.2 (histocompatibility 2, M region locus 10.2)
- Stat3 (signal transducer and activator of transcription 3)
- Nos3 (nitric oxide synthase 3, endothelial cell)
- Il1b (interleukin 1 beta)
- Icam1 (intercellular adhesion molecule 1)
- H2-K1 (histocompatibility 2, K1, K region)
- H2-M10.4 (histocompatibility 2, M region locus 10.4)
- H2-M2 (histocompatibility 2, M region locus 2)
